Organism: Homo sapiens
Source: miEAA, NPInter mature

microRNAs (1):
- hsa-miR-744-3p

microRNA set: KIAA0922
